Organism: Homo sapiens
Source: Probes & Drugs

Targets (4):
- AMPC: biochemical pActivity 5.25
- CACNA1G (calcium voltage-gated channel subunit alpha1 G): blocker; drug target
- CACNA1H (calcium voltage-gated channel subunit alpha1 H): blocker; drug target
- CACNA1I (calcium voltage-gated channel subunit alpha1 I): blocker; drug target

Compound: PHENSUXIMIDE
